MAPK cascade
Xenopus laevis, Gene Ontology annotations

An intracellular protein kinase cascade containing at least a MAP kinase (MAPK). It starts with the activation of a MAP3K, and the consecutive activation of a MPK2K and a MAPK. The cascade can also contain an additional tier: the upstream MAP4K. The kinases in each tier phosphorylate and activate the kinase in the downstream tier to transmit a signal within a cell.

Identifier: GO:0000165
Synonyms: MAP kinase cascade; MAP kinase kinase kinase cascade; MAPK signal transduction; MAPKKK cascade; mitogen-activated protein kinase cascade
Parent terms: is a intracellular signaling cassette
Child terms with annotated genes: JNK cascade (4); p38MAPK cascade (2); stress-activated MAPK cascade (2); ERK1 and ERK2 cascade (2)
Aspect: biological process
Evidence codes: IDA direct assay; IEA electronic annotation; IEP expression pattern; ISS sequence or structural similarity

Genes annotated directly (2):
- mos.L (MOS proto-oncogene, serine/threonine kinase L homeolog): acts upstream of or within, IDA PMID:8224161
- c-answer.L (cold-blooded animal-specific wound epithelium receptor-binding protein L homeolog): acts upstream of or within positive effect, IEP PMID:31644900

Genes annotated directly: acts upstream of or within, ISS (4):
- pabpn1.L (poly(A) binding protein, nuclear 1 L homeolog)
- pabpn1.S (poly(A) binding protein, nuclear 1 S homeolog)
- zfp36l2.L (ZFP36 ring finger protein-like 2 L homeolog)
- zfp36l2.S (ZFP36 ring finger protein-like 2 S homeolog)

Genes annotated directly: acts upstream of or within, IEA (7):
map3k15.L map3k7.L map3k7.S mapk12.L mapk12.S pea15.L pea15.S

Further genes annotated to more specific terms (6):
mapk8.L, mapk14.S, fzd7.L, ccdc88c.L, taok2.L, map3k20.L
